Phenotype: vegetative growth: decreased (6-azauracil)
Species: Saccharomyces cerevisiae S288C
Database: Saccharomyces Genome Database phenotype annotations
Parent terms: is a vegetative growth: decreased

Genes whose perturbation gives this phenotype (1):
- RPA34 (DNA-directed RNA polymerase I subunit RPA34): null, classical genetics PMID:18160037
